Organism: Homo sapiens
Source: Enrichr library GTEx Tissues V8 2023
Set type: genes expressed above or below average in a tissue or tissue sample
Resource: https://gtexportal.org/home/

Up-regulated or higher (100):
ADAMTSL3, ADRA1B, ADRA1D, ADRA2C, AEBP1, ANKH, ANO1, AQP1, BGN, C1QTNF2, CD151, CLIC4, CNTN4, COL14A1, COL18A1, COL21A1, CRISPLD1, CYB5R3, EFEMP1, ELN, ERG, EXT1, FAM180A, FBLIM1, FBLN5,
FGL2, FIBIN, FILIP1L, FOXC1, FOXC2, GABRR1, GALNT2, GDF7, GLIPR1, HAPLN1, HAPLN3, HMCN1, IGFBP7, IL13RA2, IL31RA, ITGA10, ITGA11, ITGA8, ITGA9, ITGB3, KALRN, KANK1, KCNK17, KLHL42, LDOC1,
LGR6, LIMS4, LMCD1, LOXL1, LRRC8A, LTBP1, LTBP2, LTBP3, MFAP4, MFGE8, MGP, MICAL2, MMP23B, MRAP2, MYH10, MYH9, MYO1D, MYOCD, NAV2, NPR1, NTN1, NXPH3, OGN, OSR1, PCDH7,
PCDHB11, PID1, PKD2, PLD5, PLS3, PMEPA1, PRDM16, PRDM6, PRKG1, PRRX2, PTGIR, PXDC1, RGS3, SCUBE3, SLC22A3, SMOC2, SOD3, SPARCL1, ST6GAL2, SULF1, TBXA2R, TC2N, TPH1, WWP2, ZNF385D

Set: Artery - Aorta Male 20-29
